Gene set: HP_HYPERTENSIVE_CRISIS
Species: Homo sapiens
Database: MSigDB 2026.2.Hs, Human Phenotype Ontology
Description: Hypertensive crisis
Exact source: HP:0100735

Members (37):
ARVCF CAV1 CCN2 CCR6 COMT DLST DNMT3A EPAS1 FH GP1BB HIRA HLA-B HLA-DRB1 IL12B IRF5 JMJD1C KIF1B MAX MDH2 MLX MYMK MYMX NF1 RET RREB1
SDHA SDHAF2 SDHB SDHC SDHD SEC24C SLC25A11 TBX1 TLR7 TMEM127 UFD1 VHL
